Organism: Bos taurus
Source: Gene Ontology annotations
Aspect: biological process
Evidence codes: IBA biological aspect of ancestor

Genes annotated directly (1):
- MSH2 (mutS homolog 2): involved in, IBA

Further genes annotated to more specific terms (6):
- BATF (basic leucine zipper ATF-like transcription factor)
- EXOSC3 (exosome component 3)
- NBN (nibrin)
- NFKBIZ (NFKB inhibitor zeta)
- RNF168 (ring finger protein 168)
- RNF8 (ring finger protein 8)

GO term: somatic recombination of immunoglobulin genes involved in immune response
The process in which immunoglobulin genes are formed through recombination of the germline genetic elements, also known as immunoglobulin gene segments, within a single locus following the induction of and contributing to an immune response.
Identifier: GO:0002204
Parent terms: is a somatic diversification of immunoglobulins involved in immune response; is a somatic recombination of immunoglobulin gene segments
Child terms with annotated genes: isotype switching (6)
